syndromic microphthalmia 1
Xenopus laevis, Alliance of Genome Resources disease annotations

A syndromic microphthalmia characterized by unilateral or bilateral microphthalmia or anophthalmia and defects in the skeletal and genitourinary system that has material basis in mutation in the NAA10 gene on chromosome Xq28.

Identifier: DOID:0111799
Synonyms: ANOP1; anophthalmia - microphthalmia; Lenz dysmorphogenic syndrome; Lenz dysplasia; Lenz microphthalmia; Lenz microphthalmia syndrome
Parent terms: is a syndromic microphthalmia; is a Anophthalmia; is a X-Linked Intellectual Developmental Disorders
Evidence codes: IEA electronic annotation

Associated genes (4):
- naa10.L (N(alpha)-acetyltransferase 10, NatA catalytic subunit L homeolog): implicated via orthology, IEA based on NAA10 (Hsa)
- bcor.S (BCL6 corepressor S homeolog): implicated via orthology, IEA based on BCOR (Hsa)
- naa10.S (N(alpha)-acetyltransferase 10, NatA catalytic subunit S homeolog): implicated via orthology, IEA based on NAA10 (Hsa)
- bcor.L (BCL6 corepressor L homeolog): implicated via orthology, IEA based on BCOR (Hsa)
